Moderate receptive language delay
Homo sapiens, Human Phenotype Ontology gene annotations

A moderate delay in the acquisition of the ability to understand the speech of others.

Identifier: HP:0011351
Parent terms: is a Receptive language delay

Genes with this phenotype in their diseases (4):
- EHMT1 (euchromatic histone lysine methyltransferase 1): Kleefstra syndrome due to a point mutation (ORPHA:261652, occasional)
- KMT2C (lysine methyltransferase 2C): Kleefstra syndrome due to a point mutation (ORPHA:261652, occasional)
- LRRC7 (leucine rich repeat containing 7): autosomal dominant intellectual developmental disorder 77 (OMIM:621415, 1/1)
- SH2B1 (SH2B adaptor protein 1): Distal 16p11.2 microdeletion syndrome (ORPHA:261222, frequent); Proximal 16p11.2 microdeletion syndrome (ORPHA:261197, frequent)
